Organism: Rattus norvegicus
Source: Gene Ontology annotations
Aspect: molecular function
Evidence codes: IBA biological aspect of ancestor; IDA direct assay; IEA electronic annotation; ISO sequence orthology

Genes annotated directly (1):
- Tyms: enables, IDA PMID:9894005; IEA; IBA; ISO

GO term: thymidylate synthase activity
Catalysis of the reaction: 5,10-methylenetetrahydrofolate + dUMP = 7,8-dihydrofolate + thymidylate.
Identifier: GO:0004799
Parent terms: is a 5,10-methylenetetrahydrofolate-dependent methyltransferase activity
